Organism: Homo sapiens
Source: Enrichr library DSigDB
Set type: genes related to a drug: targets, kinase assay hits, perturbation signatures and literature links
Resource: http://tanlab.ucdenver.edu/DSigDB/DSigDBv1.0/

Genes (33):
- HPGD (15-hydroxyprostaglandin dehydrogenase)
- KCNK10 (potassium two pore domain channel subfamily K member 10)
- NOS2 (nitric oxide synthase 2)
- CFTR (CF transmembrane conductance regulator)
- ABCB6 (ATP binding cassette subfamily B member 6 (LAN blood group))
- PTGS2 (prostaglandin-endoperoxide synthase 2)
- TDP1 (tyrosyl-DNA phosphodiesterase 1)
- GSTA3 (glutathione S-transferase alpha 3)
- TNF (tumor necrosis factor)
- LDLR (low density lipoprotein receptor)
- SELL (selectin L)
- GSTP1 (glutathione S-transferase pi 1)
- TRPC6 (transient receptor potential cation channel subfamily C member 6)
- NKX3-1 (NK3 homeobox 1)
- CASR (calcium sensing receptor)
- AR (androgen receptor)
- ABCB1 (ATP binding cassette subfamily B member 1)
- AKR1C1 (aldo-keto reductase family 1 member C1)
- KCNH2 (potassium voltage-gated channel subfamily H member 2)
- PPARA (peroxisome proliferator activated receptor alpha)
- KLK3 (kallikrein related peptidase 3)
- AKR1C3 (aldo-keto reductase family 1 member C3)
- HIF1A (hypoxia inducible factor 1 subunit alpha)
- KCNK4 (potassium two pore domain channel subfamily K member 4)
- AKR1C4 (aldo-keto reductase family 1 member C4)
- KCNK2 (potassium two pore domain channel subfamily K member 2)
- CYP1A2 (cytochrome P450 family 1 subfamily A member 2)
- VCP (valosin containing protein)
- AKR1C2 (aldo-keto reductase family 1 member C2)
- NFE2L2 (NFE2 like bZIP transcription factor 2)
- IL1A (interleukin 1 alpha)
- PPARG (peroxisome proliferator activated receptor gamma)
- NR3C1 (nuclear receptor subfamily 3 group C member 1)

Gene set: flufenamic acid CTD 00005976
